microRNA set: NONHSAG017331
Species: Homo sapiens
Database: miEAA, NPInter precursor

microRNAs (2):
hsa-mir-32, hsa-mir-6807
